Organism: Caenorhabditis elegans
Source: WormEnrichr library Phenotypes WormBase 2018
Set type: genes associated with a phenotype

Genes (75):
ceh-36, che-2, daf-19, daf-2, daf-7, dop-2, egg-5, egl-10, egl-12, egl-14, egl-15, egl-18, egl-21, egl-5, egl-6, F54E4.4, flp-13, flr-1, gly-2, hcf-1, ins-25, ins-28, ins-4, jnk-1, mec-10,
npr-10, npr-9, pcca-1, rab-3, sma-2, sma-3, sng-1, T10A3.2, T10A3.5, T14B1.1, tph-1, ttx-3, unc-1, unc-10, unc-101, unc-103, unc-104, unc-108, unc-115, unc-116, unc-122, unc-14, unc-16, unc-18, unc-2,
unc-26, unc-3, unc-30, unc-32, unc-34, unc-38, unc-4, unc-40, unc-42, unc-44, unc-55, unc-60, unc-63, unc-68, unc-69, unc-7, unc-75, unc-76, unc-77, unc-79, unc-8, unc-9, unc-98, vab-7, ZK1290.18

Gene set: roaming reduced WBPhenotype:0001639
